# piretanide

Organism: Homo sapiens
Source: DSigDB
Evidence: ChEMBL activity

Targets (3):
- EHMT2 (euchromatic histone lysine methyltransferase 2): Potency 17782.8 nM
- HIF1A (hypoxia inducible factor 1 subunit alpha): Potency 1000.0 nM
- HSD17B10 (hydroxysteroid 17-beta dehydrogenase 10): Potency 12589.3 nM
